secretory granule localization (GO:0032252)
Drosophila melanogaster, FlyEnrichr library GO Biological Process GeneRIF Predicted zscore

Set type: genes predicted for the term from their co-expression with genes already linked to it

Genes (87):
- AGO2 (Argonaute 2)
- Akt (Akt kinase)
- AlaRS (Alanyl-tRNA synthetase)
- aop (anterior open)
- Apc (APC-like)
- blanks (blanks)
- Cdc42 (Cell division cycle 42)
- CG3251 (uncharacterized protein)
- cindr (CIN85 and CD2AP related)
- cmet (CENP-meta)
- cnk (connector enhancer of ksr)
- cpa (capping protein alpha)
- cpb (capping protein beta)
- Cul4 (Cullin 4)
- Cyfip (Cytoplasmic FMR1 interacting protein)
- Dark (Death-associated APAF1-related killer)
- Dcr-1 (Dicer-1)
- dos (daughter of sevenless)
- Dp1 (Dodeca-satellite-binding protein 1)
- emb (embargoed)
- ena (enabled)
- fs(1)Yb (female sterile (1) Yb)
- gammaCOP (Coat Protein (coatomer) gamma)
- Ge-1 (Ge-1)
- Gp93 (Glycoprotein 93)
- Hem (HEM-protein)
- Hipk (Homeodomain interacting protein kinase)
- Jra (Jun-related antigen)
- kibra (kibra)
- Klp61F (Kinesin-like protein at 61F)
- kst (karst)
- kto (kohtalo)
- kuz (kuzbanian)
- l(2)gd1 (lethal (2) giant discs 1)
- loco (locomotion defects)
- lqfR (liquid facets-Related)
- Madm (MLF1-adaptor molecule)
- Map205 (Microtubule-associated protein 205)
- mei-41 (meiotic 41)
- Moe (Moesin)
- mop (myopic)
- msps (mini spindles)
- mst (misato)
- Myo31DF (Myosin 31DF)
- ncd (non-claret disjunctional)
- Nsun2 (NOP2-Sun domain family, member 2)
- Nup154 (Nucleoporin 154kD)
- Nup214 (Nucleoporin 214kD)
- Opa1 (Optic atrophy 1)
- Pak3 (Pak3)
- Pat1 (Protein interacting with APP tail-1)
- Patj (patj)
- pav (pavarotti)
- pds5 (precocious dissociation of sisters 5)
- pes (peste)
- Pi3K92E (Phosphatidylinositol 3-kinase 92E)
- Pngl (PNGase-like)
- pnr (pannier)
- pnt (pointed)
- PPO3 (Prophenoloxidase 3)
- Rala (Ras-like protein A)
- raw (raw)
- RhoGAP18B (Rho GTPase activating protein at 18B)
- Rip11 (Rab11 interacting protein)
- RNaseZ (Ribonuclease Z)
- rod (rough deal)
- Sara (Smad anchor for receptor activation)
- scf (supercoiling factor)
- scny (scrawny)
- scra (scraps)
- sktl (skittles)
- SMC1 (Structural maintenance of chromosomes 1)
- Spc105R (Spc105-related)
- SREBP (Sterol regulatory element binding protein)
- step (steppke)
- Strica (Ser/Thr-rich caspase)
- Swip-1 (Swiprosin-1)
- Sym (Symplekin)
- Tbce (Tubulin-binding cofactor E)
- TER94 (Transitional endoplasmic reticulum 94)
- trr (trithorax-related)
- Uba1 (Ubiquitin activating enzyme 1)
- ush (u-shaped)
- Vang (Van Gogh)
- yata (yata)
- yki (yorkie)
- zfh1 (Zn finger homeodomain 1)
